Organism: Rattus norvegicus
Source: Rat Genome Database disease ontology annotations
Further genes annotated only to more specific terms: 15479
Evidence codes: IMP mutant phenotype; ISO sequence orthology

Genes annotated directly (9):
- Ephb4 (EPH receptor B4): ISO from ClinVar
- Atm (ATM serine/threonine kinase): ISO from ClinVar PMID:10234507
- Fgfr4 (fibroblast growth factor receptor 4): ISO from ClinVar PMID:25741868
- Lrrk2 (leucine-rich repeat kinase 2): susceptibility, ISO PMID:20818610
- Recql (RecQ like helicase): ISO from ClinVar
- Brca2m1Uwm: IMP PMID:16964288
- Lrp1b (LDL receptor related protein 1B): ISO from ClinVar
- Brca2 (BRCA2, DNA repair associated): IMP PMID:16964288
- Gstt1 (glutathione S-transferase theta 1): ISO PMID:12552971

Disease: cancer
A disease of cellular proliferation that is malignant and primary, characterized by uncontrolled cellular proliferation, local cell invasion and metastasis.
Identifier: DOID:162
Synonyms: cancers; malignant neoplasm; malignant tumor; primary cancer
Parent terms: is a disease of cellular proliferation
Child terms with annotated genes: organ system cancer (15368); cell type cancer (14826)
